# oxysterols

Organism: Homo sapiens
Source: Harmonizome dataset GeneRIF Biological Term Annotations
Set type: biological term
Association: gene-biological term associations from literature-supported statements describing functions of genes
Measurement: association by literature curation

Genes (15):
NR1H2, PPARG, JUN, NR1H3, NPC2, TNF, SULT2B1, OSBP2, NFKB1, THRB, ABCG1, MMP9, SMO, NPC1, OSBPL1A
